# mucopolysaccharidosis type IIID

Organism: Rattus norvegicus
Source: Rat Genome Database disease ontology annotations
Evidence codes: ISO sequence orthology

A mucopolysaccharidosis III that has material basis in homozygous or compound heterozygous mutation in GNS on chromosome 12q14.3.

Genes annotated directly (2):
- Gns (glucosamine (N-acetyl)-6-sulfatase): ISO from OMIM; ISO from ClinVar PMID:12573255
- Mok (MOK protein kinase): ISO from ClinVar PMID:25741868

Identifier: DOID:0111402
Synonyms: GNS deficiency; MPS 3 D; MPS3D; MPS III D; MPS IIID; MPS IIID - Sanfilippo syndrome D
Parent terms: is a autosomal recessive disease; is a mucopolysaccharidosis III
